glycine N-acyltransferase activity (GO:0047961)
Homo sapiens, miEAA, GO Annotations indirect mature

microRNAs (18):
hsa-miR-1976, hsa-miR-6829-3p, hsa-miR-5693, hsa-miR-1281, hsa-miR-4284, hsa-miR-660-3p, hsa-miR-4638-5p, hsa-miR-1304-3p, hsa-miR-6791-3p, hsa-miR-6741-3p, hsa-miR-1307-3p, hsa-miR-891a-3p, hsa-miR-1539, hsa-miR-498-5p, hsa-miR-6890-3p, hsa-miR-4772-3p, hsa-miR-4485-5p, hsa-miR-3193
